# Pancreas-pancreatic Beta Cell

Organism: Homo sapiens
Source: Enrichr library Tabula Sapiens
Set type: marker genes of a cell type
Resource: https://tabula-sapiens-portal.ds.czbiohub.org/

Genes (100):
- ATP5F1E (ATP synthase F1 subunit epsilon)
- B2M (beta-2-microglobulin)
- CALM1 (calmodulin 1)
- CD63 (CD63 molecule)
- CHGA (chromogranin A)
- CHGB (chromogranin B)
- CPE (carboxypeptidase E)
- EEF1A1 (eukaryotic translation elongation factor 1 alpha 1)
- EIF1 (eukaryotic translation initiation factor 1)
- ERO1B (endoplasmic reticulum oxidoreductase 1 beta)
- FAU (FAU ubiquitin like and ribosomal protein S30 fusion)
- FTH1 (ferritin heavy chain 1)
- FTL (ferritin light chain)
- GCG (glucagon)
- GNAS (GNAS complex locus)
- HSP90AB1 (heat shock protein 90 alpha family class B member 1)
- IAPP (islet amyloid polypeptide)
- INS (insulin)
- MT-ATP6 (mitochondrially encoded ATP synthase 6)
- MT-CO1 (mitochondrially encoded cytochrome c oxidase I)
- MT-CO2 (mitochondrially encoded cytochrome c oxidase II)
- MT-CO3 (mitochondrially encoded cytochrome c oxidase III)
- MT-CYB (mitochondrially encoded cytochrome b)
- MT-ND1 (mitochondrially encoded NADH dehydrogenase 1)
- MT-ND2 (mitochondrially encoded NADH dehydrogenase 2)
- MT-ND3 (mitochondrially encoded NADH dehydrogenase 3)
- MT-ND4 (mitochondrially encoded NADH dehydrogenase 4)
- MT-ND4L (mitochondrially encoded NADH 4L dehydrogenase)
- MT-ND5 (mitochondrially encoded NADH dehydrogenase 5)
- NACA (nascent polypeptide associated complex subunit alpha)
- PCSK1N (proprotein convertase subtilisin/kexin type 1 inhibitor)
- PEBP1 (phosphatidylethanolamine binding protein 1)
- PFDN5 (prefoldin subunit 5)
- RACK1 (receptor for activated C kinase 1)
- RPL10A (ribosomal protein L10a)
- RPL11 (ribosomal protein L11)
- RPL12 (ribosomal protein L12)
- RPL13A (ribosomal protein L13a)
- RPL14 (ribosomal protein L14)
- RPL15 (ribosomal protein L15)
- RPL18 (ribosomal protein L18)
- RPL18A (ribosomal protein L18a)
- RPL19 (ribosomal protein L19)
- RPL21 (ribosomal protein L21)
- RPL23A (ribosomal protein L23a)
- RPL27A (ribosomal protein L27a)
- RPL28 (ribosomal protein L28)
- RPL29 (ribosomal protein L29)
- RPL3 (ribosomal protein L3)
- RPL30 (ribosomal protein L30)
- RPL32 (ribosomal protein L32)
- RPL34 (ribosomal protein L34)
- RPL35 (ribosomal protein L35)
- RPL35A (ribosomal protein L35a)
- RPL36 (ribosomal protein L36)
- RPL37 (ribosomal protein L37)
- RPL37A (ribosomal protein L37a)
- RPL38 (ribosomal protein L38)
- RPL39 (ribosomal protein L39)
- RPL41 (ribosomal protein L41)
- RPL5 (ribosomal protein L5)
- RPL6 (ribosomal protein L6)
- RPL7A (ribosomal protein L7a)
- RPL8 (ribosomal protein L8)
- RPL9 (ribosomal protein L9)
- RPLP1 (ribosomal protein lateral stalk subunit P1)
- RPLP2 (ribosomal protein lateral stalk subunit P2)
- RPS11 (ribosomal protein S11)
- RPS13 (ribosomal protein S13)
- RPS14 (ribosomal protein S14)
- RPS15 (ribosomal protein S15)
- RPS15A (ribosomal protein S15a)
- RPS16 (ribosomal protein S16)
- RPS18 (ribosomal protein S18)
- RPS19 (ribosomal protein S19)
- RPS2 (ribosomal protein S2)
- RPS21 (ribosomal protein S21)
- RPS23 (ribosomal protein S23)
- RPS24 (ribosomal protein S24)
- RPS25 (ribosomal protein S25)
- RPS27 (ribosomal protein S27)
- RPS27A (ribosomal protein S27a)
- RPS28 (ribosomal protein S28)
- RPS29 (ribosomal protein S29)
- RPS3 (ribosomal protein S3)
- RPS3A (ribosomal protein S3A)
- RPS4X (ribosomal protein S4 X-linked)
- RPS5 (ribosomal protein S5)
- RPS6 (ribosomal protein S6)
- RPS7 (ribosomal protein S7)
- RPS8 (ribosomal protein S8)
- RPS9 (ribosomal protein S9)
- RPSA (ribosomal protein SA)
- SCG5 (secretogranin V)
- SEC11C (SEC11 homolog C, signal peptidase complex subunit)
- SERF2 (small EDRK-rich factor 2)
- SSR4 (signal sequence receptor subunit 4)
- SST (somatostatin)
- TPT1 (tumor protein, translationally-controlled 1)
- TTR (transthyretin)
